Organism: Mus musculus
Source: miEAA, GO Annotations indirect mature

microRNAs (11):
- mmu-miR-216b-5p
- mmu-miR-466i-5p
- mmu-miR-3089-5p
- mmu-miR-466l-5p
- mmu-miR-466d-5p
- mmu-miR-466n-5p
- mmu-miR-1199-5p
- mmu-miR-1195
- mmu-miR-5135
- mmu-miR-466k
- mmu-miR-1896

microRNA set: regulation of presynaptic dense core granule exocytosis (GO:0099161)
